GO term: regulation of binding of sperm to zona pellucida
Species: Rattus norvegicus
Database: Gene Ontology annotations
Description: Any process that modulates the frequency, rate or extent of binding of sperm to the zona pellucida.
Identifier: GO:2000359
Parent terms: is a regulation of cellular process
Regulates: regulates binding of sperm to zona pellucida
Child terms with annotated genes: negative regulation of binding of sperm to zona pellucida (3)
Aspect: biological process
Evidence codes: ISO sequence orthology

Genes annotated directly (2):
- Paep (progestagen associated endometrial protein): involved in, ISO
- Zan (zonadhesin): acts upstream of or within, ISO

Further genes annotated to more specific terms (3):
- Zp3 (zona pellucida glycoprotein 3)
- Astl (astacin like metalloendopeptidase)
- Zp4 (zona pellucida glycoprotein 4)
